Organism: Homo sapiens
Source: Harmonizome dataset DisGeNET Gene-Disease Associations
Set type: disease
Association: gene-disease associations curated from genetic association studies
Measurement: genetic association by data aggregation from genome-wide association and other genetic association studies

Genes (15):
- ANXA1 (annexin A1)
- CDCA5 (cell division cycle associated 5)
- CDK5R1 (cyclin dependent kinase 5 regulatory subunit 1)
- CPLX1 (complexin 1)
- CTBP1 (C-terminal binding protein 1)
- ENPP1 (ectonucleotide pyrophosphatase/phosphodiesterase 1)
- ESR1 (estrogen receptor 1)
- FCN2 (ficolin 2)
- FGFRL1 (fibroblast growth factor receptor like 1)
- GCHFR (GTP cyclohydrolase I feedback regulator)
- IL12A (interleukin 12A)
- LETM1 (leucine zipper and EF-hand containing transmembrane protein 1)
- LOC105375355
- MNAT1 (MNAT1 component of CDK activating kinase)
- NSD2 (nuclear receptor binding SET domain protein 2)

Gene list: Craniofacial Asymmetry
Asymmetry of the bones of the skull and the face. (Human Phenotype Ontology, HP_0004484)
Link: https://www.disgenet.org/browser/0/1/0/C4025320
